Organism: Saccharomyces cerevisiae S288C
Source: Gene Ontology annotations
Aspect: molecular function
Evidence codes: EXP inferred from experiment; IEA electronic annotation; ISS sequence or structural similarity

Genes annotated directly (20):
- CKA2: enables, ISS; IEA
- SNF1: enables, EXP PMID:15719021; EXP PMID:2557546; EXP PMID:3526554; IEA
- SGV1: enables, EXP PMID:11390638; IEA
- IRE1: enables, EXP PMID:18191223; IEA
- CKA1: enables, ISS; IEA
- CDC28: enables, ISS; IEA
- TOR2: enables, EXP PMID:8846782; IEA
- RIO2: enables, EXP PMID:12690111; IEA
- RIO1: enables, EXP PMID:12135737; IEA
- TOR1: enables, EXP PMID:10436010; IEA
- HOG1: enables, EXP PMID:10805732; EXP PMID:11230135; EXP PMID:12482976; EXP PMID:38270553; 1 more
- PHO85: enables, EXP PMID:10490639; EXP PMID:12407105; EXP PMID:7973730; EXP PMID:7973731; 3 more
- GCN2: enables, EXP PMID:10983975; EXP PMID:17202131; EXP PMID:2188100; EXP PMID:7623840; 2 more
- HRR25: enables, EXP PMID:1495994; IEA
- ATG1: enables, EXP PMID:24440502; EXP PMID:24905091; EXP PMID:28821724; IEA
- CDC5: enables, EXP PMID:11371343; EXP PMID:12056824; IEA
- VPS15: enables, EXP PMID:1756716; EXP PMID:1988155; EXP PMID:7989323; IEA
- MPS1: enables, EXP PMID:11278681; EXP PMID:22561345; IEA
- IPL1: enables, EXP PMID:10975519; EXP PMID:22561345; IEA
- YPK3: enables, EXP PMID:11062466; IEA

Genes annotated directly: enables, IEA (100):
KIN3, YPK1, BUD32, VHS1, ALK2, YPL150W, CHK1, SKS1, BUB1, CAK1, SAT4, RCK1, DBF20, HRK1, SKY1, PSK1, SLT2, PRR1, KKQ8, PKH2, MRK1, MEC1, PKC1, MKK2, FUS3,
ISR1, DUN1, PBS2, KIN1, SSN3, HAL5, MKK1, KDX1, SAK1, ENV7, KIN4, PSK2, YGK3, CDC7, AKL1, YCK2, YAK1, FPK1, CMK2, CBK1, YCK3, YCK1, YPK2, SCH9, PTK1,
RTK1, IKS1, STE20, TEL1, KCC4, PTK2, SKM1, PRK1, TPK3, CMK1, DBF2, RCK2, SSK2, RIM15, SPS1, NPR1, CLA4, HSL1, STE7, IME2, ALK1, TPK1, KSP1, SMK1, TPK2,
TDA1, KIN82, PRR2, MCK1, SSK22, PKH1, STE11, KNS1, KSS1, NNK1, BCK1, MEK1, SWE1, TOS3, ARK1, FMP48, CDC15, KIN2, KIC1, GIN4, RAD53, RIM11, PKH3, ELM1, FRK1

GO term: protein serine kinase activity
Catalysis of the reactions: ATP + protein serine = ADP + protein serine phosphate.
Identifier: GO:0106310
Synonyms: protein-serine kinase activity
Parent terms: is a protein kinase activity
